Organism: Homo sapiens
Source: Harmonizome dataset CCLE Cell Line Gene CNV Profiles
Set type: cell line
Association: gene-cell line associations by copy number variation of gene across cell lines
Measurement: copy number variation by microarray

High copy number (579):
LOC100507205, IGSF11, LINC00957, POLD2, GCK, DBNL, POLM, YKT6, MYL7, PGAM2, MIR4649, AEBP1, SNORA9, SNHG15, OGDH, PURB, SNORA5C, SNORA5A, SNORA5B, MYO1G, MIR4657, DDX56, TMED4, NPC1L1, CAMK2B,
MRPS24, URGCP, URGCP-MRPS24, UBE2D4, POLR2J4, BLVRA, OR10H5, OR10H1, NACAD, FASTKD4, CYP4F24P, RAMP3, PPIA, ZMIZ2, H2AZ2, UCA1, SEPTIN7P2, RNY5, ADCY1, LRRC4C, ZNF568, CCM2, OR10H3, OR10H2, LINC00910,
NUDCD3, IGFBP3, IGFBP1, CYP4F11, LY6D, LYNX1, CYP4F2, ZNF420, GABRG3, CYP4F3, CYP4F8, ADAM3A, KCNN1, ARRDC2, SLC5A5, RPL18A, SNORA68, MAP1S, FCHO1, NWD1, TMEM38A, KCNU1, SMIM7, CHERP, CALR3,
C19orf44, PUS7L, IRAK4, TWF1, CIB3, FAM32A, HSH2D, RAB8A, HULC, SLC35B3, LOC100506207, CYP4F22, PGLYRP2, SLC35E1, CCDC124, KLF2, SCARNA27, AP1M1, EEF1E1, BLOC1S5, EEF1E1-BLOC1S5, PIP5K1P1, BLOC1S5-TXNDC5, NXNL1, BST2,
TMEM221, MVB12A, HAUS8, PLVAP, GTPBP3, ANO8, MRPL34, DDA1, PGLS, NIBAN3, UNC13A, SLC27A1, COLGALT1, ABHD8, ANKLE1, MYO9B, OCEL1, NR2F6, USE1, USHBP1, BABAM1, JAK3, INSL3, B3GNT3, ADAMTS20,
F2RL3, SIN3B, TMEM117, EPS15L1, LINC00661, OR10H4, ZNF703, TPM4, BRF2, RAB11FIP1, TMEM14B, TMEM14C, MAK, SYCP2L, GCM2, F13A1, NRN1, LINC00905, SSR1, SNRNP48, DSP, TFAP2A-AS1, TFAP2A, LINC00518, MIR5689,
GCNT2, ZNF799, ZNF709, LOC728024, ADGRA2, ERLIN2, PLPBP, LOC100130357, TBC1D7, GFOD1, ELOVL2, ELOVL2-AS1, ZNF136, ZNF625, C6orf52, ZNF625-ZNF20, ZNF788P, ZNF20, MRS2, KAAG1, RBMS3, BMP6, TXNDC5, ZNF443, NRSN1,
ZNF44, ZNF563, ZNF442, LY86-AS1, EDN1, HIVEP1, PAK1IP1, CD83, MCUR1, RANBP9, NOL7, RNF182, ERVFRD-1, SMIM13, TMEM170B, NEDD9, GPLD1, ALDH5A1, KIAA0319, BID, BCL2L13, RREB1, TMEM121B, HDHD5, HDHD5-AS1,
CECR3, ADA2, LY86, IL17RA, OCIAD1, OCIAD2, ADTRP, PHACTR1, SIRT5, ATP6V1E1, MIR3198-1, GAB4, RIOK1, CECR2, CWH43, CECR7, SHLD2P3, FRYL, TSLIG3C, RASGRP4, HSFY1P1, GABRD, CYP4F12, CPAMD8, KLHL17,
PLEKHN1, HES4, PERM1, ISG15, SMIM1, LINC01134, GFOD3P, CCDC27, DFFB, C1orf174, LRRC47, CEP104, MIB2, FNDC10, LOC284661, ZNF573, EIF3K, MAP4K1, SSU72, CALML6, TMEM52, GGTLC2, POM121L1P, LOC100130417, SPRED3,
GGN, PSMD8, RYR1, MED26, AJAP1, TMEM240, ATAD3A, PRAME, NOC2L, CFAP74, BCR, SDK1, TPRG1L, WRAP73, TP73, LOC642366, SLC35E2B, MMP23B, MIR4689, LINC01346, MIR4417, ZNF280A, ZNF280B, LGALS7B, CAPN12,
LGALS7, WDR87, LOC644554, ZFP30, ZNF571, ZNF607, ZNF781, LOC100631378, NADK, LOC100128531, CRYBB2, PEX26, LOC284412, ZNF383, ZNF585B, ZNF585A, TMEM132D, LOC648691, RAB36, VAMP3, UTS2, PER3, C19orf33, CATSPERG, KCNK6,
YIF1B, SPINT2, DPF1, PPP1R14A, AURKAIP1, MXRA8, MRPL20, LOC148413, CCNL2, ANKRD65, VWA1, TMEM278, ATAD3C, ATAD3B, MICAL3, SAMD11, LHFPL7, MIR551A, ACOT7, JARID2, PELO, SIPA1L3, ISL1, HES3, GPR153,
RPL22, RNF207, ICMT, CHD5, GRK3, LOC100288069, CCT8L2, TPTEP1, ACTN4, ZNF540, ZNF571-AS1, ZNF793, ZNF570, CRYBB3, TUBA8, TNFRSF9, XKR3, PARK7, ERRFI1, NOTCH1, CPTP, TAS1R3, DVL1, INTS11, PUSL1,
ACAP3, MIR648, TOP1P2, PIWIL3, FLJ41941, IGLL5, MIR34A, CAGE1, KIAA1671, SGSM1, ITGA1, AGRN, SLC25A18, RNF223, MMP23A, KCNAB2, ZNF875, ITGA2, ESPN, MIR4252, HES2, GPR157, MORC4, MIR650, SCNN1D,
MIR4251, PRDM16-DT, ACTRT2, NOL9, PLEKHG5, TAS1R1, TNFRSF25, ZBTB48, PHF13, THAP3, KLHL21, DNAJC11, C1orf159, GXYLT1, ZNF569, ZNF527, ANKRD62P1-PARP4P3, LINC01342, MIR200A, MIR200B, MIR429, SLC2A5, SLC2A7, FAM41C, LINC00115,
MEGF6, ARHGEF16, GNB1, SLC45A1, CA6, ZCRB1, TNFRSF18, B3GALT6, TTLL10, TNFRSF4, SDF4, SNRPD3, LRRC75B, LINC01128, EMB, PPHLN1, PRICKLE1, SLC2A13, KIF21A, GUCD1, GGT1, POM121L10P, BCRP3, NPHP4, LRRK2,
PDZRN4, C1QTNF12, UBE2J2, YAF2, PRDM16, RSPH14, GNAZ, MIF, MIF-AS1, REDIC1, ABCD2, SLC25A1, SLC2A11, DERL3, CLTCL1, ENO1-AS1, ENO1, UPB1, MRPL40, VPREB3, ZNF70, C22orf15, CHCHD10, C22orf39, UFD1,
H6PD, TM2D2, HTRA4, ESS2, TSSK2, GSC2, ADORA2A, DGCR6, ADORA2A-AS1, POM121L8P, LSM1, BAG4, DGCR11, SMARCB1, PLCH2, PANK4, IDO1, HES5, PRXL2B, LOC115110, TNFRSF14, MMEL1, MMP11, DGCR5, PRODH,
SUSD2, GGT5, LOC100129534, PLEKHA2, POM121L9P, RGL4, MORN1, HLA-H, TBC1D3B, HIRA, STAR, ASH2L, EIF4EBP1, GOT1L1, PLPP5, DDHD2, PARP8, DGCR2, ADAM32, SH2D3A, GPR108, TRIP10, LOC100130964, USP18, ADAM9,
ADAM2, TTC34, ADAM18, IDO2, RER1, PEX10, FAAP20, SKI, TUBB4A, TNFSF9, VPREB1, CD70, C3, TNFSF14, GTF2F1, ACER1, PSPN, CLPP, ALKBH7, GUSBP11, CES5AP1, SLC25A41, MIR3940, KHSRP, CABIN1,
ADRB3, CLDN5, LETM2, CDC45, SPSB1, CAMTA1, LINC00895, ZDHHC8BP, NSD3, CNTN1, IGLL1, SLC25A23, LOC100128568, BMS1P20, NDUFA11, VMAC, CAPS, RANBP3, ACSBG2, TACC1, CRB3, RIMBP3, TMEM191B, PI4KAP1, ADAM5,
RFX2, VAV1, TOP3B, CD209, CLEC4M, CLEC4G, SPECC1L, PEX11G, LOC100128573, SAXO5, CLEC4GP1, PPM1F, MLLT1, LYPLA2P2, FLJ22184, ZNF358, MCOLN1, PATJ, FCER2, PET100, PCP2, EVI5L, XAB2, FBXW4P1, DCDC2,
CAMSAP3, DRICH1, CLEC18C, DENND1C

Low copy number (568):
STK17B, SNORD103B, PUM1, SLC39A10, NCKAP5, MID1, SNORD103A, FLT3, HSF2, SNORD88B, C19orf48P, SNORD88A, ACP4, PDGFRA, ECI2, PRP4K, TUBB2B, LINC01011, FAM217A, FAM50B, GJA1, LOC100507194, TUBB2A, PPP1R3G, BPHL,
NQO2, HTATSF1P2, RIPK1, MIR3691, RPP40, SERINC1, TEX56P, JADE1, LNX1-AS2, RPL21P44, LNX1-AS1, NMU, PDCL2, CLOCK, TMEM165, SRD5A3-AS1, SRD5A3, C4orf33, SLC25A31, PLK4, RNF150, INTU, HSPA4L, MFSD8, WDR24,
ABHD18, RNU6-35P, PCDH10, FIP1L1, TCP11L1, MIR4645, SERPINB9, SERPINB9P1, SERPINB6, SERPINB1, LOC285762, LOC285768, TAC1, PGRMC2, CARD6, CHIC2, LRRC66, DCUN1D4, RASL11B, SGCB, SPATA18, USP46, LINC01618, SNORA26, ERVMER34-1,
DANCR, MIR4449, DUX4L7, PPAT, PAICS, AASDH, CRACD, ARL9, NOA1, POLR2B, CEP135, LINC01600, WRNIP1, SPINK2, FOXC1, CDYL, IRF4, ASF1A, BRD7P3, VGLL2, LOC100287632, PLN, RFX6, NUS1, TBC1D32,
MIR548B, MAN1A1, GSX2, LNX1, JMJD8, PRR20B, STUB1, PRR20D, PRR20E, PRR20C, PRR20A, KMT2C, FOXQ1, FOXF2, LARP1B, SPMAP2L, REST, HOPX, HUS1B, COL10A1, KPNA5, GPRC6A, FAM162B, ZUP1, NT5DC1,
RSPH4A, MCM9, CALHM6, CALHM5, TSPYL4, RBMY1A3P, RWDD1, EXOC1, FAM184A, PABPC4L, KDR, PXDC1, AKNAD1, TSPYL1, TPI1P3, CALHM4, FRK, PPP2R2B, LOC100133286, SCLT1, SCFD2, LILRB3, LOC644145, LYRM4, EXOC2,
TRAPPC3L, GOPC, DCBLD1, GMDS-DT, KIT, PCYT1B, LILRA6, IGFBP7, DSE, LMCD1-AS1, PTPRM, MYLK4, PKIB, SLC35F1, TUSC3, SPACA5, SPACA5B, SRP72, PSMG4, SLC22A23, ALG14, PRKCZ, IGFBP7-AS1, CEP85L, DNAH7,
ADGRL3, ROS1, RAP1GAP2, SNORD104, SNORA50C, PRR29, ICAM2, APOH, KCNH6, ACE, DPP10, TCAM1P, PSMC5, FTSJ3, SMARCD2, GH1, SCARNA4, SNORA80E, RIT1, RXFP4, KHDC4, ARHGEF2, MIR3186, CACNG5, SLC25A19,
GGA3, MIF4GD, MRPS7, LOC100287042, MILR1, DDX5, MIR5047, POLG2, MIR3064, ARHGAP27P1, PLEKHM1P1, MIR4740, DCAF7, TACO1, MAP3K3, STRADA, LIMD2, LOC729683, SYT11, CYB561, AMZ2P1, GNA13, CSHL1, SCN4A, CD79B,
PECAM1, LRRC37A3, GON4L, CACNG1, MIR634, RGS9, TSEN54, CASKIN2, TMEM94, MIR3678, LLGL2, FAAP100, SRSF2, METTL23, JMJD6, MIR636, ST6GALNAC1, ST6GALNAC2, NUP85, SUMO2, MARCHF10, CEP95, TMEM105, LINC00482, CCDC47,
NT5C, ARMC7, BAHCC1, MRC2, PSMD12, FDXR, HID1, CDR2L, GRIN2C, OTOP2, USH1G, KCTD2, NOL11, SNORA38B, NAT9, CD300LF, NHERF1, MIR3615, C17orf58, CACNG4, KPNA2, FSCN2, ACTG1, PRPSAP1, RHBDF2,
UBALD2, CHMP6, ERN1, SNHG16, SNORD1B, SNORD1C, SNORD1A, AANAT, SPHK1, AXIN2, NRG1, EIF4A3, CBX4, FBF1, CCDC40, BAIAP2-DT, JPT1, SLC16A5, TBX2, LINC02875, METTL2A, PRKAR1A, NACA2, TBX4, TLK2,
ENPP7, MIR4739, DDX42, ATP5PD, MRPL58, OTOP3, FADS6, SLC38A12, HELZ, BPTF, RAB37, GRB2, FOXJ1, SMIM5, RECQL5, MXRA7, PRCD, CYGB, CHCT1, UBE2O, TBC1D3P2, EFCAB3, SMURF2, LOC440461, TRIM47,
ERLN, TANC2, SYNGR2, AFMID, TK1, SGSH, IL40, APPBP2, SOCS3, TMEM235, BIRC5, WIPI1, MIR635, GAA, CARD14, CBX8, MRPL38, TRIM65, GMDS, ZACN, EVPL, CDK3, GALR2, AMZ2, NDUFAF8,
TEPSIN, EXOC7, MIR338, MIR3065, MIR657, MIR1250, CCDC137, TSPAN10, PDE6G, OXLD1, KCNJ2-AS1, NPLOC4, ENGASE, MIR4524A, MIR4524B, ABCA9, ABCA8, ABCA10, RNF157-AS1, RNF157, DHX40, H3-3B, FLJ45079, MIR4737, HEATR6,
SCARNA20, SAP30BP, UNC13D, MIR4730, ENDOV, SLC26A11, TMC8, TMC6, TNRC6C, CBX2, TEN1-CDK3, TEN1, ACOX1, SNHG20, GPRC5C, CD300A, SCARNA16, CEP131, SOX9, ABCA5, ARL16, PVALEF, KCNJ2, KCNJ16, ABCA6,
USP32, MIR4738, UNK, QRICH2, TUBD1, MED13, RNFT1, MFSD11, CA4, WFDC21P, LOC653653, RPS6KB1, NPTX1, WBP2, LOC100294362, PPM1D, CD300LB, SRP68, GPR142, BTBD17, CANT1, LGALS3BP, SLC16A6, C1QTNF1-AS1, C1QTNF1,
POMZP3, LOC100133091, MAP2K6, DNAI2, COX11, LINC00674, INTS2, TIMP2, CEP295NL, SSTR2, MCRIP1, P4HB, PPP1R27, GCGR, PCTP, SLC25A10, TMEM100, MRPL12, HGS, MMD, HLF, MYO15B, GALK1, COG1, VCF1,
MIR4729, TBC1D3P1-DHX40P1, SPI1, LOC100507351, MSTO1, YY1AP1, GDPD1, OR51B5, KIF19, SLC38A10, MGC16275, RPL38, USP36, PGS1, CD300LD-AS1, CD300LD, ALYREF, ARHGDIA, ANAPC11, ITGB4, CSH2, CPSF4L, MTNAP1, SMG8, LINC00511,
SESTD1, ARSG, TOM1L1, MTVR2, MIR3614, BRIP1, MAFG, SIRT7, MAFG-AS1, PYCR1, PCYT2, NPB, MYADML2, GH2, TEX2, YPEL2, PRR11, MIR301A, COIL, H3-5, RESF1, DGKE, TRIM25, NOG, TTYH2,
SCPEP1, STXBP4, NOTUM, RNF126P1, CDC42EP4, MIR454, SKA2, MIR4316, CEP112, AKAP1, H2AP, RNF213, LOC400620, C17orf67, YARS2, CD300E, MTMR4, SEPTIN4, STRA13, ASPSCR1, POTEH, PPM1E, FARS2, CSH1, PKP2,
DCXR, DUS1L, RAC3, GPS1, LRRC45, CUEDC1, FASN, RAD51C, ANKFN1, TCAF1, SEC14L1, FAM20A, CD7, TEX19, UTS2R, IPO8, MSX2P1, OR4D1, MIR142, MIR4736, MIR21, RFNG, OR4F4, CYTH1, SLC16A3,
LOC154761, LINC00941, SRSF1, VEZF1, DYNLL2, SECTM1, BAIAP2, ZNF84, ZNF140, CSNK1D, DNM1L, DENND5B-AS1, FLJ13224, SINHCAF, OR4D2, SUPT4H1, TSPOAP1-AS1, MRPS23

Gene set: HN
Oral squamous cell carcinoma cell line. (BRENDA Tissue and Enzyme Source Ontology, BTO_0004589)
